Organism: Homo sapiens
Source: IntOGen compendium of mutational cancer drivers

Drivers (42):
- CUX1 (cut like homeobox 1): loss of function, (0% of 488 samples, TCGA_WXS_WDTC)
- KRAS (KRas proto-oncogene, GTPase): activating, (1% of 488 samples, TCGA_WXS_WDTC)
- FAT3 (FAT atypical cadherin 3): loss of function, (1% of 488 samples, TCGA_WXS_WDTC)
- NRAS (NRAS proto-oncogene, GTPase): activating, (8% of 24 samples, HARTWIG_WGS_WDTC_2023); (10% of 243 samples, ICGC_WXS_WDTC_THCA_SA_2019); 2 more
- HRAS (HRas proto-oncogene, GTPase): activating, (3% of 243 samples, ICGC_WXS_WDTC_THCA_SA_2019); (3% of 488 samples, TCGA_WXS_WDTC)
- LRP1B (LDL receptor related protein 1B): loss of function, (1% of 488 samples, TCGA_WXS_WDTC)
- EIF1AX (eukaryotic translation initiation factor 1A X-linked): loss of function, (1% of 488 samples, TCGA_WXS_WDTC)
- CREBBP (CREB binding lysine acetyltransferase): activating, (8% of 24 samples, HARTWIG_WGS_WDTC_2023)
- PPP2R1A (protein phosphatase 2 scaffold subunit Aalpha): activating, (0% of 488 samples, TCGA_WXS_WDTC)
- DGCR8 (DGCR8 microprocessor complex subunit): activating, (0% of 488 samples, TCGA_WXS_WDTC)
- STAG2 (STAG2 cohesin complex component): loss of function, (1% of 243 samples, ICGC_WXS_WDTC_THCA_SA_2019)
- PTEN (phosphatase and tensin homolog): loss of function, (0% of 488 samples, TCGA_WXS_WDTC)
- PTCH1 (patched 1): activating, (1% of 488 samples, TCGA_WXS_WDTC)
- PICALM (phosphatidylinositol binding clathrin assembly protein): loss of function, (1% of 243 samples, ICGC_WXS_WDTC_THCA_SA_2019)
- TSHR (thyroid stimulating hormone receptor): loss of function, (2% of 243 samples, ICGC_WXS_WDTC_THCA_SA_2019)
- ARID1B (AT-rich interaction domain 1B): loss of function, (0% of 488 samples, TCGA_WXS_WDTC)
- AFF3 (ALF transcription elongation factor 3): activating, (1% of 243 samples, ICGC_WXS_WDTC_THCA_SA_2019)
- FGFR1 (fibroblast growth factor receptor 1): activating, (1% of 488 samples, TCGA_WXS_WDTC)
- BCR (BCR activator of RhoGEF and GTPase): activating, (1% of 488 samples, TCGA_WXS_WDTC)
- AKT1 (AKT serine/threonine kinase 1): activating, (1% of 488 samples, TCGA_WXS_WDTC)
- ZFHX3 (zinc finger homeobox 3): loss of function, (1% of 243 samples, ICGC_WXS_WDTC_THCA_SA_2019) | activating, (3% of 488 samples, TCGA_WXS_WDTC)
- ARID2 (AT-rich interaction domain 2): loss of function, (1% of 488 samples, TCGA_WXS_WDTC)
- BRAF (B-Raf proto-oncogene, serine/threonine kinase): activating, (17% of 24 samples, HARTWIG_WGS_WDTC_2023); (53% of 243 samples, ICGC_WXS_WDTC_THCA_SA_2019); 2 more
- ATM (ATM serine/threonine kinase): activating, (1% of 488 samples, TCGA_WXS_WDTC)
- PIK3CA (phosphatidylinositol-4,5-bisphosphate 3-kinase catalytic subunit alpha): activating, (8% of 24 samples, HARTWIG_WGS_WDTC_2023) | loss of function, (1% of 488 samples, TCGA_WXS_WDTC)
- HIF1A (hypoxia inducible factor 1 subunit alpha): activating, (1% of 243 samples, ICGC_WXS_WDTC_THCA_SA_2019)
- RET (ret proto-oncogene): activating, (21% of 24 samples, HARTWIG_WGS_WDTC_2023)
- STK11 (serine/threonine kinase 11): activating, (8% of 24 samples, HARTWIG_WGS_WDTC_2023)
- TP53 (tumor protein p53): activating, (21% of 24 samples, HARTWIG_WGS_WDTC_2023) | loss of function, (2% of 243 samples, ICGC_WXS_WDTC_THCA_SA_2019); (0% of 488 samples, TCGA_WXS_WDTC)
- FAT4 (FAT atypical cadherin 4): activating, (1% of 243 samples, ICGC_WXS_WDTC_THCA_SA_2019)
- COL2A1 (collagen type II alpha 1 chain): loss of function, (1% of 488 samples, TCGA_WXS_WDTC)
- FAM135B (family with sequence similarity 135 member B): loss of function, (8% of 24 samples, HARTWIG_WGS_WDTC_2023)
- MAP3K1 (mitogen-activated protein kinase kinase kinase 1): loss of function, (0% of 488 samples, TCGA_WXS_WDTC)
- ARHGAP5 (Rho GTPase activating protein 5): loss of function, (1% of 243 samples, ICGC_WXS_WDTC_THCA_SA_2019)
- KMT2A (lysine methyltransferase 2A): activating, (1% of 488 samples, TCGA_WXS_WDTC)
- MEN1 (menin 1): loss of function, (1% of 488 samples, TCGA_WXS_WDTC)
- DNMT3A (DNA methyltransferase 3 alpha): loss of function, (2% of 243 samples, ICGC_WXS_WDTC_THCA_SA_2019); (1% of 488 samples, TCGA_WXS_WDTC)
- PDCD1LG2 (programmed cell death 1 ligand 2): activating, (1% of 488 samples, TCGA_WXS_WDTC)
- USP9X (ubiquitin specific peptidase 9 X-linked): loss of function, (1% of 243 samples, ICGC_WXS_WDTC_THCA_SA_2019); (4% of 48 samples, PCAWG_WGS_THY_ADENOCA)
- PABPC1 (poly(A) binding protein cytoplasmic 1): activating, (4% of 243 samples, ICGC_WXS_WDTC_THCA_SA_2019)
- CDKN2A (cyclin dependent kinase inhibitor 2A): activating, (1% of 243 samples, ICGC_WXS_WDTC_THCA_SA_2019)
- KMT2C (lysine methyltransferase 2C): loss of function, (3% of 243 samples, ICGC_WXS_WDTC_THCA_SA_2019); (1% of 488 samples, TCGA_WXS_WDTC)

Gene list: Driver genes in WDTC
Parent terms: is a Cancer driver genes, all tumour types
